Organism: Mus musculus
Source: CellMarker 2.0
Tissue: Lung
Condition: normal

Marker genes (7):
- Actc1 (actin, alpha, cardiac muscle 1): single-cell sequencing (PMID 28886383)
- Axin2 (axin 2): single-cell sequencing (PMID 28886383)
- Acta2 (actin alpha 2, smooth muscle, aorta): single-cell sequencing (PMID 28886383)
- Gli1 (GLI-Kruppel family member GLI1): single-cell sequencing (PMID 28886383)
- Lgr6 (leucine-rich repeat-containing G protein-coupled receptor 6): single-cell sequencing (PMID 28886383)
- Cspg4 (chondroitin sulfate proteoglycan 4): single-cell sequencing (PMID 28886383)
- Tagln (transgelin): single-cell sequencing (PMID 28886383)

Cell type: Lee et al.Cell.E, Lung
Cell Ontology: CL:0008019
Papers: Anatomically and Functionally Distinct Lung Mesenchymal Populations Marked by Lgr5 and Lgr6. Cell 2017 (PMID 28886383)
